# mesothoracic tarsal segment 2

Organism: Drosophila melanogaster
Source: FlyBase phenotype annotations (phenotypic class, or the anatomical structure affected)

Second tarsal segment of the mesothoracic leg. Proximally it articulates with the metatarsus, and distally with the third tarsal segment.

Genes whose perturbation gives this phenotype (3):
- bab1 (bric a brac 1): bab1<PR24> PMID:7910551; bab1<PR10> PMID:7910551
- dac (dachshund): dac<3> PMID:7821215; dac<1> PMID:7821215
- Poxn (Pox neuro): Poxn<70> PMID:11277402

Identifier: FBbt:00004693
Synonyms: T2 tarsal segment 2
Parent terms: is a tarsal segment 2; is a mesothoracic tarsal segment
